congenital disorder of glycosylation type IIk
Mus musculus, Alliance of Genome Resources disease annotations

A congenital disorder of glycosylation type II that has material basis in an autosomal recessive mutation of the TMEM165 gene on chromosome 4q12.

Identifier: DOID:0070263
Synonyms: carbohydrate deficient glycoprotein syndrome type IIk; CDG2k; CDG IIk; CDGIIk; CDG syndrome type IIk; congenital disorder of glycosylation type 2K
Parent terms: is a congenital disorder of glycosylation type II; is a autosomal recessive disease
Evidence codes: IEA electronic annotation

Associated genes (1):
- Tmem165 (transmembrane protein 165): implicated via orthology, IEA based on GDT1 (Sce), TMEM165 (Hsa)
